Relations of Homo sapiens INHBA in MSigDB transcription factor motif sets, through Pathway Commons

INHBA has its expression controlled by AR; FOXA1; FOXA2; FOXD1; FOXF2; FOXJ1; FOXO1; FOXO4; FOXQ1; LEF1; MSX1; PAX2; POU1F1; RUNX2; SOX5; SOX9; SRY; TEAD1.